Organism: Homo sapiens
Source: Enrichr library Reactome 2022
Set type: genes taking part in a curated pathway
Resource: https://reactome.org/download-data

Genes (74):
BAZ1B, CBX3, CHD3, CHD4, DDX56, DEK, DPEP3, EHMT2, EP300, ERCC6, GATAD2A, GATAD2B, GSK3B, H2AB1, H2AC14, H2AC19, H2AC20, H2AC4, H2AC6, H2AC7, H2AJ, H2AX, H2AZ1, H2AZ2, H2BC1,
H2BC11, H2BC12, H2BC12L, H2BC13, H2BC14, H2BC15, H2BC17, H2BC21, H2BC26, H2BC3, H2BC4, H2BC5, H2BC9, H3-3B, H3C13, H3C7, H4C15, HDAC1, HDAC2, KAT2A, KAT2B, MTA1, MTA2, MTA3, MYBBP1A,
MYO1E, POLR1A, POLR1B, POLR1D, POLR1E, POLR1F, POLR1G, POLR1H, POLR2E, POLR2F, POLR2H, POLR2K, POLR2L, POTEF, RBBP4, RBBP7, SF3B1, SMARCA5, TAF1A, TAF1B, TAF1C, TAF1D, TBP, TTF1

Gene set: Positive Epigenetic Regulation Of rRNA Expression R-HSA-5250913
